Panel: Mendeliome (part 10 of 24)
Species: Homo sapiens
Database: PanelApp Australia gene panels (green: diagnostic grade; amber: borderline; red: low evidence)
Description: This panel was developed and is maintained by VCGS, and contains genes currently associated with Mendelian gene disorders. This excludes genes listed in the Incidentalome. It is a consensus panel used by RMH.

Genes on the panel, continued:
- CBLB: green, (biallelic; Autoimmune disease, multisystem, infantile-onset, 3, MIM#	620430) PMID:36006710
- C2CD3: green, (biallelic; Orofaciodigital syndrome XIV, MIM# 615948; MONDO:0014413) PMID:24997988 PMID:26477546
- CDK5R1 (cyclin dependent kinase 5 regulatory subunit 1): red, (monoallelic; Neurodevelopmental disorder, MONDO:0700092, CDK5R1-related) PMID:30733659
- SIDT2: amber, (biallelic; Lysosomal storage disease, MONDO:0002561, SIDT2-related)
- TCF4 (transcription factor 4): green, (monoallelic; Pitt-Hopkins syndrome, MIM# 610954) PMID:18728071 PMID:22934316
- CEP104 (centrosomal protein 104): green, (biallelic; Joubert syndrome 25, MIM# 616781; MONDO:0014770) PMID:26477546 PMID:34196201
- HMX1: green, (biallelic; Oculoauricular syndrome, MIM#612109) PMID:18423520 PMID:25574057
- KRT17: green, (monoallelic; Pachyonychia congenita 2, MIM#167210; Steatocystoma multiplex, MIM# 184500) PMID:31823354
- PSMB10: green, (both monoallelic and biallelic; Proteasome-associated autoinflammatory syndrome 5, MIM# 619175; Severe combined immunodeficiency, MONDO:0015974, PSMB10-related) PMID:31783057 PMID:37600812
- COBLL1: amber, (monoallelic; Cleft lip/palate MONDO:0016044, COBLL1-related) PMID:36493769
- SEPTIN4: green, (biallelic; male infertility MONDO:0005372) PMID:36135717 PMID:15737931
- SIRT1: red, (monoallelic; autoimmune disease, MONDO:0007179; monogenic diabetes MONDO:0015967) PMID:23473037
- CFAP221: green, (biallelic; Ciliary dyskinesia, primary, 55, MIM# 279000) PMID:31636325 PMID:39362668
- CLRN1: green, (biallelic; Usher syndrome, type 3A, MIM# 276902) PMID:11524702 PMID:24596593
- POLR3C: amber, (monoallelic; Severe VZV infection) PMID:28783042
- MICOS13: green, (biallelic; Combined oxidative phosphorylation deficiency 37, MIM#	618329) PMID:29618761 PMID:27623147
- VAX1: red, (biallelic; Microphthalmia, syndromic 11, MIM# 614402) PMID:22095910
- UCHL1: green, (both monoallelic and biallelic (but biallelic mutations cause a more severe disease form); Spastic paraplegia 79A, autosomal dominant, MIM# 620221; Spastic paraplegia 79, autosomal recessive, 615491) PMID:23359680 PMID:3340629
- F9: green, (x-linked; Haemophilia B, MIM# 306900; Thrombophilia, X-linked, due to factor IX defect, MIM# 300807) PMID:19846852 PMID:32079698
- TAF8: green, (biallelic; Neurodevelopmental disorder with severe motor impairment, absent language, cerebral hypomyelination, and brain atrophy, MIM# 619972) PMID:29648665 PMID:35759269
- NAA20: green, (biallelic; Intellectual developmental disorder, autosomal recessive 73, MIM# 619717) PMID:34230638
- GRIA4: green, (monoallelic; Neurodevelopmental disorder with or without seizures and gait abnormalities MIM#617864) PMID:35518358 PMID:29220673
- SH3PXD2B: green, (biallelic; Frank-ter Haar syndrome, MIM# 249420) PMID:24105366 PMID:20137777
- IDUA: green, (biallelic; Mucopolysaccharidosis Ih (MIM#607014); Mucopolysaccharidosis Ih/s (MIM#607015)) PMID:28752568 PMID:12865757
- KRT14: green, (both monoallelic and biallelic (but biallelic mutations cause a more severe disease form); Epidermolysis bullosa MONDO:0006541, KRT14-related; Epidermolysis bullosa simplex, recessive 1, 601001) PMID:16960809 PMID:18049449
- LDB3: green, (both monoallelic and biallelic; Cardiomyopathy, dilated, 2L, MIM# 621237; Cardiomyopathy, dilated, 1C, with or without LVNC MIM#601493) PMID:26419279 PMID:16427346
- INPP5E (inositol polyphosphate-5-phosphatase E): green, (biallelic; Joubert syndrome 1, MIM# 213300; MONDO:0008944) PMID:34211432 PMID:19668216
- GPAA1: green, (both monoallelic and biallelic; Glycosylphosphatidylinositol biosynthesis defect 15, MIM#617810; Vascular malformation, MONDO:0024291, GPAA1-relatedVascular malformation, MONDO:0024291, GPAA1-) PMID:29100095 PMID:32533362
- TYMS: amber, (other; Dyskeratosis congenita, digenic, MIM#620040) PMID:35931051
- NEK9: green, (biallelic; NEK9-related lethal skeletal dysplasia MONDO:0014870; Lethal congenital contracture syndrome 10, MIM# 617022) PMID:26908619 PMID:21271645
- TMX2: green, (biallelic; Microcephaly; ID) PMID:31735293 PMID:31586943
- ELF4: green, (x-linked; autoinflammatory syndrome, familial, X-linked, Behcet-like 2 MONDO:0024770) PMID:38231408
- GALNT12: red, (unknown)
- PRKAG3: amber, (monoallelic; Skeletal muscle glycogen content and metabolism QTL MIM#619030) PMID:17878938 PMID:10818001
- SVIL: amber, (biallelic; Myofibrillar myopathy, MIM#619040) PMID:32779703
- PTCD3: green, (biallelic; Combined oxidative phosphorylation deficiency-51, MIM#619057; Intellectual disability) PMID:30607703 PMID:19427859
- NCOA7: green, (monoallelic; Inherited premature ovarian failure MONDO:0019852, NCOA7-related) PMID:40745099
- RANBP17: red, (unknown)
- FADD: green, (biallelic; FADD-related immunodeficiency MONDO:0013408) PMID:21109225 PMID:25794656
- TTC7A: green, (biallelic; Gastrointestinal defects and immunodeficiency syndrome, 243150; Very Early Onset Inflammatory Bowel Disease (VEOIBD)) PMID:30553809 PMID:28936210
- SLC5A1: green, (biallelic; Glucose/galactose malabsorption, MIM# 606824) PMID:20486940 PMID:32946683
- DNAH11 (dynein axonemal heavy chain 11): green, (biallelic; Ciliary dyskinesia, primary, 7, with or without situs inversus, MIM#611884) PMID:12142464 PMID:18022865
- DIAPH1: green, (both monoallelic and biallelic; DIAPH1-related sensorineural hearing loss-thrombocytopenia syndrome, MONDO:0044635; Progressive microcephaly-seizures-cortical blindness-developmental delay syn) PMID:27808407 PMID:28003573
- CSNK1G1: amber, (monoallelic; Neurodevelopmental disorder, MONDO:0700092, CSNK1G-related) PMID:33009664
- GAB1: red, (biallelic; hearing loss, autosomal recessive MONDO:0019588) PMID:29408807
- ASAH2: red, (biallelic; Neurodevelopmental disorder, MONDO:0700092) PMID:41808410
- SLC19A1: amber, (biallelic; Megaloblastic anemia, folate-responsive, MIM# 601775; Combined immunodeficiency, SLC19A1-related MONDO:0015131) PMID:32276275
- SYT14: red, (biallelic; Spinocerebellar ataxia, autosomal recessive 11, MIM# 614229) PMID:21835308
- STARD9: amber, (biallelic; Syndromic disorder (MONDO:0002254), STARD9-related) PMID:41137852 PMID:28777490
- CARD14: green, (monoallelic; Pityriasis rubra pilaris (MIM#173200)) PMID:22703878 PMID:27760266
- GYPC: red, (other; [Blood group, Gerbich] MIM#616089) PMID:29469208
- TRMT5: green, (biallelic; Combined oxidative phosphorylation deficiency 26, MIM# 616539) PMID:26189817 PMID:35342985
- SEPTIN9: green, (monoallelic; Amyotrophy, hereditary neuralgic, MIM# 162100) PMID:16186812 PMID:19451530
- NUP93: green, (biallelic; Nephrotic syndrome, type 12 - MIM#616892) PMID:26878725 PMID:26878725
- HAND2: amber, (monoallelic; Congenital heart disease, MONDO:0005453, HAND2-related) PMID:26865696 PMID:32134193
- COG7: green, (biallelic; Congenital disorder of glycosylation, type IIe , MIM#608779) PMID:15107842 PMID:17356545
- GRWD1: amber, (biallelic; Congenital diarrhoea MONDO:0000824) PMID:40174224
- PAPPA2 (pappalysin 2): green, (biallelic; Short stature, Dauber-Argente type, MIM#619489) PMID:26902202 PMID:34272725
- HCRT: red, (monoallelic; Narcolepsy 1 , MIM# 161400) PMID:10973318 PMID:11148249
- DGKE: green, (biallelic; Nephrotic syndrome, type 7, MIM# 615008) PMID:23274426 PMID:23542698
- NRXN1: green, (biallelic; Pitt-Hopkins-like syndrome 2 - MIM#614325) PMID:25486015 PMID:19896112
- GALNT3: green, (biallelic; Tumoral calcinosis, hyperphosphatemic, familial, 1, MIM# 211900) PMID:15133511 PMID:20358599
- BCAT1 (branched chain amino acid transaminase 1): red, (biallelic; Neurodevelopmental disorder (MONDO:0700092), BCAT1-related) PMID:41029903
- OBSL1: green, (biallelic; 3-M syndrome 2, MIM #612921) PMID:21737058 PMID:19481195
- KCNU1: green, (biallelic; Spermatogenic failure 79, #MIM 620196) PMID:34980136 PMID:35551387
- WASL (WASP like actin nucleation promoting factor): red, (biallelic; Parkinson's disease, MONDO:0005180, WASL-related) PMID:33571872
- RELT: green, (biallelic; Amelogenesis imperfecta, type IIIC, MIM# 618386) PMID:30506946
- NPHS1: green, (biallelic; Nephrotic syndrome, type 1, MIM# 256300)
- MAGEL2: green, (monoallelic; Schaaf-Yang syndrome, MIM# 615547) PMID:33820833 PMID:24076603
- CEP78: green, (biallelic; Cone-rod dystrophy and hearing loss MIM#617236) PMID:28005958 PMID:27588451
- HTR3C (5-hydroxytryptamine receptor 3C): red, (unknown) PMID:19035560 PMID:18681779
- FLNC (filamin C): green, (monoallelic; Myofibrillar myopathy MONDO:0018943; Dilated cardiomyopathy MONDO:0005021) PMID:15929027 PMID:32112656
- SEMA7A: amber, (both monoallelic and biallelic; Decreased bone mineral density; Kallmann syndrome) PMID:16372136 PMID:31650878
- ITPKB: red, (biallelic; Severe combined immunodeficiency MONDO:0015974, absent T cells, present B cells and NK cells) PMID:31987846
- CLCNKB (chloride voltage-gated channel Kb): green, (biallelic; Bartter syndrome, type 3, MIM# 607364; Bartter syndrome, type 4b, digenic, MIM# 613090) PMID:9326936 PMID:15044642
- GNAS-AS1 (GNAS antisense RNA 1): red, (monoallelic; Pseudohypoparathyroidism type 1b MIM no: 603233) PMID:22378814 PMID:15592469
- POLE2 (DNA polymerase epsilon 2, accessory subunit): red, (biallelic; Combined immunodeficiency MONDO:0015131, POLE2-related) PMID:26365386
- YEATS2 (YEATS domain containing 2): red, (monoallelic; ?Epilepsy, myoclonic, familial adult, 4 MIM#615127) PMID:31539032
- PDE10A: green, (both monoallelic and biallelic; Dyskinesia, limb and orofacial, infantile-onset, MIM#616921; Striatal degeneration, autosomal dominant, MIM# 616922) PMID:27058446 PMID:27058447
- NCF1: green, (biallelic; Chronic granulomatous disease 1, autosomal recessive, MIM# 233700) PMID:2011585 PMID:11133775
- ALDH6A1: green, (biallelic; Methylmalonate semialdehyde dehydrogenase deficiency MIM#614105; disorder of valine and pyrimidine metabolism) PMID:32151545 PMID:10947204
- B4GAT1 (beta-1,4-glucuronyltransferase 1): green, (biallelic; Muscular dystrophy-dystroglycanopathy (congenital with brain and eye anomalies), type A, 13 MIM# 615287) PMID:23359570 PMID:23877401
- SLC34A3: green, (biallelic; Hypophosphatemic rickets with hypercalciuria, (MIM#241530)) PMID:32524022
- TFG: green, (both monoallelic and biallelic; Hereditary motor and sensory neuropathy, Okinawa type, MIM# 604484; Spastic paraplegia 57, autosomal recessive, MIM# 615658)
- PATJ (PATJ crumbs cell polarity complex component): red, (biallelic; Ciliopathy, MONDO:0005308, PATJ-related)
- NUBPL: green, (biallelic; Mitochondrial complex I deficiency, nuclear type 21 - MIM#618242) PMID:20818383 PMID:32518176
- PDE1B: green, (biallelic; Complex neurodevelopmental disorder with motor features, MONDO:0100516, PDE1B-related) PMID:40492975
- PTGDR: red, (monoallelic; {Asthma, susceptibility to, 1} 607277)
- MPLKIP: green, (biallelic; Trichothiodystrophy 4, nonphotosensitive, MIM# 234050; MONDO:0021013) PMID:15645389 PMID:16977596
- SREK1: amber, (biallelic; Prader-Willi-like syndrome, SREK1-related MONDO:0008300) PMID:40549565
- RNF220: green, (biallelic; Leukodystrophy, hypomyelinating, 23, with ataxia, deafness, liver dysfunction, and dilated cardiomyopathy, MIM#	619688; Leukodystrophy) PMID:33964137 PMID:10881263
- CPLX1: green, (biallelic; Epileptic encephalopathy, early infantile, 63, MIM#	617976) PMID:26539891 PMID:28422131
- IL4: red, (unknown)
- LINS1: green, (biallelic; Intellectual developmental disorder, autosomal recessive 27, MIM# 614340) PMID:32802957 PMID:34450347
- BPTF: green, (monoallelic; Neurodevelopmental disorder with dysmorphic facies and distal limb anomalies AD, MIM#617755) PMID:28942966
- ESRP1: red, (biallelic; Deafness, autosomal recessive 109, MIM#	618013) PMID:29107558
- SLURP1: green, (both monoallelic and biallelic; Meleda disease (MIM#248300)) PMID:14674887 PMID:32157724
- LTBP1: green, (biallelic; Cutis laxa, autosomal recessive, type IIE MIM#619451) PMID:33991472
- RHBDF2: green, (both monoallelic and biallelic; Tylosis with esophageal cancer, MIM# 148500; Immune dysregulation) PMID:22265016 PMID:22638770
- NCAPD2: green, (biallelic; Microcephaly 21, primary, autosomal recessive; OMIM #617983) PMID:31056748 PMID:27737959
- PIGP: green, (biallelic; Developmental and epileptic encephalopathy 55, MIM# 617599) PMID:31139695 PMID:32042915
- DMRT1: green, (monoallelic; 46,XY disorder of sex development, MONDO:0020040) PMID:40442410 PMID:39777458
- ZNF148: green, (monoallelic; Global developmental delay, absent or hypoplastic corpus callosum, and dysmorphic facies; MIM#617260)
- DNM1: green, (both monoallelic and biallelic; Developmental and epileptic encephalopathy 31A, autosomal dominant, MIM# 616346; Developmental and epileptic encephalopathy 31B, autosomal recessive, MIM# 62035) PMID:25262651 PMID:27066543
- MIS18BP1: red, (monoallelic; Cornelia de Lange syndrome (MONDO:0016033))
- GCKR: red, (other) PMID:31777715
- CPT2: green, (biallelic; CPT II deficiency, infantile 600649; CPT II deficiency, lethal neonatal 608836) PMID:11477613 PMID:12410208
- TELO2: green, (biallelic; You-Hoover-Fong syndrome, MIM#616954; Syndromic intellectual disability) PMID:27132593 PMID:28944240
- EPHB4: green, (monoallelic; Capillary malformation-arteriovenous malformation 2 (MIM#618196), AD; Lymphatic malformation 7 (MIM#617300), AD) PMID:27400125 PMID:28687708
- ZDHHC15: red, (x-linked; Intellectual disability, X-linked 91, 300577) PMID:34345675
- SLC22A12: green, (biallelic; Hypouricemia, renal, MIM# 220150, MONDO:0020728) PMID:14655203 PMID:34412930
- DNAI2: green, (biallelic; Ciliary dyskinesia, primary, 9, with or without situs inversus, MIM# 612444) PMID:18950741 PMID:23261302
- UGDH (UDP-glucose 6-dehydrogenase): green, (biallelic; Epileptic encephalopathy, early infantile, 84 - MIM #618792) PMID:32001716
- OPA3: green, (both monoallelic and biallelic (but biallelic mutations cause a more severe disease form); 3-methylglutaconic aciduria, type III (MGA3) (MIM#258501), AR; Optic atrophy 3 with cataract (MIM#165300), AD) PMID:25159689 PMID:31119193
- ZP1: green, (both monoallelic and biallelic; Oocyte maturation defect 1, MIM# 615774) PMID:24670168 PMID:30810869
- PTF1A: green, (biallelic; Pancreatic agenesis 2, MIM# 615935; Pancreatic and cerebellar agenesis, MIM# 609069) PMID:24212882 PMID:21749365
- FBXO31: green, (both monoallelic and biallelic; Intellectual developmental disorder, autosomal recessive 45 (MIM#615979; Cerebral palsy, MONDO:0006497, FBXO31-related) PMID:24623383 PMID:32989326
- CHD1: green, (monoallelic; Pilarowski-Bjornsson syndrome, MIM#617682) PMID:28866611
- BCKDHB: green, (biallelic; Maple syrup urine disease, type Ib, MIM# 248600) PMID:34883003 PMID:34556729
- WDR83OS: green, (biallelic; Neurodevelopmental disorder with variable familial hypercholanemia, MIM#	621016) PMID:39471804 PMID:30250217
- NPR2: green, (both monoallelic and biallelic; Acromesomelic dysplasia, Maroteaux type MIM# 602875; Epiphyseal chondrodysplasia, Miura type, MIM# 615923) PMID:31555216 PMID:16384845
- POGLUT1: green, (both monoallelic and biallelic; Muscular dystrophy, limb-girdle, autosomal recessive 21 (MIM# 617232), Dowling-Degos disease 4 (MIM# 615696)) PMID:27807076 PMID:24387993
- SLC10A7: green, (biallelic; Short stature, amelogenesis imperfecta, and skeletal dysplasia with scoliosis, MIM# 618363) PMID:30082715 PMID:29878199
- UBA5: green, (biallelic; Spinocerebellar ataxia, autosomal recessive 24, MIM# 617133; Epileptic encephalopathy, early infantile, 44 617132) PMID:26872069 PMID:27545681
- IER3IP1 (immediate early response 3 interacting protein 1): green, (biallelic; Microcephaly, epilepsy, and diabetes syndrome, MIM# 614231; Primary microcephaly-epilepsy-permanent neonatal diabetes syndrome, MONDO:0013647) PMID:21835305 PMID:22991235
- HNF1B: green, (monoallelic; Renal cysts and diabetes syndrome, MIM# 137920)
- COA5: red, (biallelic; Cardioencephalomyopathy, fatal infantile, due to cytochrome c oxidase deficiency 3, MIM# 616500) PMID:21457908 PMID:36641477
- CYP2D6: red, (unknown; {Codeine sensitivity} MIM#608902; {Debrisoquine sensitivity} MIM#608902) PMID:18406467 PMID:24458010
- RBM20: green, (monoallelic; Cardiomyopathy, dilated, 1DD 613172 AD) PMID:30871351
- SFXN4 (sideroflexin 4): green, (biallelic; Combined oxidative phosphorylation deficiency 18, MIM#615578) PMID:31059822 PMID:24119684
- CCDC188: green, (biallelic; Male infertility due to acephalic spermatozoa, MONDO:0035153) PMID:41004021
- CDX2: green, (monoallelic; Genetic multiple congenital anomalies/dysmorphic syndrome, MONDO:0043005; Congenital abnormalities of anus, renal and urogenital system, vertebrae and/or the li) PMID:29177441
- GIMAP5 (GTPase, IMAP family member 5): green, (biallelic; Portal hypertension, noncirrhotic, 2, MIM#	619463) PMID:33956074
- MCM9: green, (biallelic; Ovarian dysgenesis 4, MIM# 616185; Hereditary neoplastic syndrome MONDO:0015356) PMID:25480036 PMID:26771056
- ATP1A1: green, (monoallelic; Charcot-Marie-Tooth disease, axonal, type 2DD MIM#618036; Hypomagnesemia, seizures, and mental retardation 2 MIM#618314) PMID:29499166
- ANTXR2: green, (biallelic; Hyaline fibromatosis syndrome, MIM# 228600; MONDO:0009229) PMID:12973667 PMID:14508707
- BACH2: green, (monoallelic; Immunodeficiency 60 and autoimmunity, MIM# 618394) PMID:28530713
- PLAU: green, (monoallelic; Quebec platelet disorder, MIM#	601709) PMID:20007542
- CTSB: red, (monoallelic; Keratolytic winter erythema, MIM# 148370) PMID:28457472
- EPB41 (erythrocyte membrane protein band 4.1): green, (both monoallelic and biallelic (but biallelic mutations cause a more severe disease form); Elliptocytosis-1, MIM# 611804) PMID:33942936 PMID:32807033
- TCF7L2: green, (monoallelic; Neurodevelopmental disorder, MONDO:0700092, TCF7L2-related) PMID:33057194 PMID:34003604
- TTBK2: green, (monoallelic; Spinocerebellar ataxia 11, MIM# 604432, MONDO:0011464) PMID:18037885 PMID:31485862
- AVIL: green, (biallelic; Nephrotic syndrome, type 21 MONDO:0032826) PMID:29058690
- BAG3: green, (monoallelic; Cardiomyopathy, dilated, 1HH, MIM# 613881; Myopathy, myofibrillar, 6, MIM# 612954) PMID:21353195 PMID:25008357
- DUOXA2: green, (both monoallelic and biallelic; Thyroid dyshormonogenesis 5 - MIM#274900) PMID:27349010 PMID:21367925
- CIT (citron rho-interacting serine/threonine kinase): green, (biallelic; Microcephaly 17, primary, autosomal recessive (MIM#617090)) PMID:27453578 PMID:27503289
- PHKA1: green, (x-linked; Muscle glycogenosis, MIM# 300559) PMID:7874115 PMID:12825073
- KEL: red, (monoallelic; vein of Galen aneurysm, MONDO:0015196) PMID:30578106 PMID:37978175
- TMEM138: green, (biallelic; Joubert syndrome 16, MIM# 614465; MONDO:0013764) PMID:22282472 PMID:28102635
- NDUFS2 (NADH:ubiquinone oxidoreductase core subunit S2): green, (biallelic; Mitochondrial complex I deficiency, nuclear type 6 - MIM#618228) PMID:28031252 PMID:31411514
- ADGRE2: red, (monoallelic; autosomal dominant vibratory urticaria MONDO:0007447) PMID:26841242
- ABCA5: red, (biallelic; gingival fibromatosis-hypertrichosis syndrome MONDO:0007610) PMID:24831815
- TNFRSF11A: green, (both monoallelic and biallelic; Osteopetrosis, autosomal recessive 7 - MIM# 612301; familial expansile osteolysis, MONDO:0008275) PMID:18606301 PMID:32048120
- SLC6A8: green, (x-linked; Cerebral creatine deficiency syndrome 1, MIM# 300352) PMID:27604308 PMID:16738945
- RALGAPB: green, (monoallelic; Neurodevelopmental disorders, autism)
- CHRNB2: green, (monoallelic; Epilepsy, nocturnal frontal lobe, 3, MIM# 605375) PMID:11062464 PMID:11104662
- AIFM1: green, (x-linked; Combined oxidative phosphorylation deficiency 6, 300816; Cowchock syndrome, 310490) PMID:28842795
- KLHL41: green, (biallelic; Nemaline myopathy 9, MIM# 615731) PMID:24268659 PMID:30986853
- APOC4-APOC2 (APOC4-APOC2 readthrough (NMD candidate)): red, (unknown)
- PHACTR4: amber, (monoallelic; Syndromic disease, MONDO:0002254, PHACTR4-related) PMID:40012205
- LRRC56: green, (biallelic; Ciliary dyskinesia, primary, 39	618254)
- DZIP1: amber, (both monoallelic and biallelic; Mitral valve prolapse, MIM#610840; Spermatogenic failure 47, MIM#	619102) PMID:31118289 PMID:32051257
- RFX4: green, (monoallelic; RFX4-related neurodevelopmental disorder, MONDO:0700092) PMID:33658631
- RNF31: green, (biallelic; Immunodeficiency 115 with autoinflammation, MIM# 620632) PMID:26008899 PMID:30936877
- PAX4: red, (both monoallelic and biallelic; Maturity-onset diabetes of the young, type IX MIM#612225; Transient neonatal diabetes mellitus, MONDO:0020525, PAX-4 related) PMID:17426099 PMID:14561778
- LIG4: green, (both monoallelic and biallelic; LIG4 syndrome, MIM# 606593; DNA ligase IV deficiency, MONDO:0011686) PMID:11779494 PMID:16088910
- SLC44A4: red, (monoallelic; nonsyndromic genetic hearing loss MONDO:0019497) PMID:28013291
- NLGN4X: green, (x-linked; Mental retardation, X-linked, MIM# 300495) PMID:12669065 PMID:18231125
- DNAAF4: green, (biallelic; Ciliary dyskinesia, primary, 25, MIM# 615482) PMID:23872636
- SPRED2: green, (biallelic; Noonan syndrome 14, MIM# 619745)
- TMPRSS3: green, (biallelic; Deafness, autosomal recessive 8/10, MIM#601072) PMID:21786053 PMID:17551081
- PPIA: red, (monoallelic; amyotrophic lateral sclerosis, MONDO:0004976)
- TAF1C: green, (biallelic; Neurodevelopmental disorder (MONDO#0700092), TAF1C-related) PMID:32779182
- SMS: green, (x-linked; Intellectual developmental disorder, X-linked syndromic, Snyder-Robinson type, MIM# 309583; Syndromic X-linked intellectual disability Snyder type, MONDO:001066) PMID:30237987 PMID:34177437
- NHERF1: red, (monoallelic; Nephrolithiasis/osteoporosis, hypophosphatemic, 2, MIM# 612287) PMID:18784102
- DONSON: green, (biallelic; Microcephaly, short stature, and limb abnormalities, MIM# 617604; Microcephaly-micromelia syndrome, MIM# 251230) PMID:28191891 PMID:28630177
- C2orf69: green, (biallelic; Combined oxidative phosphorylation deficiency-53 (COXPD53), MIM#619423) PMID:34038740 PMID:33945503
- CNPY3: green, (biallelic; Epileptic encephalopathy, early infantile, 60 (MIM 617929)) PMID:29394991 PMID:30237576
- TBL1X: green, (x-linked; Hypothyroidism, congenital, nongoitrous, 8 MIM#301033)
- NCF2 (neutrophil cytosolic factor 2): green, (biallelic; Chronic granulomatous disease 2, autosomal recessive, MIM# 233710) PMID:7795241 PMID:10498624
- WAS: green, (x-linked; Wiskott-Aldrich syndrome, MIM# 301000; Thrombocytopaenia, X-linked, MIM# 313900) PMID:30969660 PMID:34307257
- SCD5: red, (monoallelic; Deafness, autosomal dominant 79, MIM#619086) PMID:31972369
- GTF3C5: green, (biallelic; neurodevelopmental disorder MONDO:0700092, GTF3C5-related) PMID:38520561 PMID:35503477
- TRAF3IP2: green, (biallelic; Candidiasis, familial, 8, MIM# 615527) PMID:24120361 PMID:31292894
- MATN3: green, (both monoallelic and biallelic (but biallelic mutations cause a more severe disease form); Spondyloepimetaphyseal dysplasia, Borochowitz-Cormier-Daire type (MIM#608728); Epiphyseal dysplasia, multiple, 5 (MIM#607078)) PMID:31724101 PMID:32025536
- CCN6: green, (biallelic; Arthropathy, progressive pseudorheumatoid, of childhood, MIM# 208230; Spondyloepiphyseal dysplasia tarda with progressive arthropathy, MIM# 208230) PMID:10471507
- DHX34: red, (both monoallelic and biallelic; Neurodevelopmental disorder, MONDO:0700092, DHX34-related) PMID:31256877
- AGO3: red, (monoallelic; Neurodevelopmental disorder, MONDO:0700092, AGO3-related) PMID:25271087
- KLC2: green, (biallelic; Spastic paraplegia, optic atrophy, and neuropathy MIM#609541) PMID:26385635
- SLC5A2: green, (both monoallelic and biallelic (but biallelic mutations cause a more severe disease form); Renal glucosuria, MIM# 233100)
- SRP19: amber, (biallelic; Neutropenia, MONDO:0001475, SRP19-related) PMID:36223592
- GNAT1: green, (both monoallelic and biallelic; Night blindness, congenital stationary, autosomal dominant 3, MIM# 610444; Night blindness, congenital stationary, type 1G, MIM# 616389) PMID:8673138 PMID:17584859
- RFT1: green, (biallelic; Congenital disorder of glycosylation, type In, MIM# 612015; RFT1-CDG, MONDO:0012783) PMID:18313027 PMID:19701946
- PREPL (prolyl endopeptidase like): green, (biallelic; Myasthenic syndrome, congenital, 22 MIM#616224; hypotonia-cystinuria syndrome) PMID:28726805 PMID:27604308
- PIK3R2: green, (monoallelic; Megalencephaly-polymicrogyria-polydactyly-hydrocephalus syndrome 1, MIM# 603387) PMID:22729224 PMID:23745724
- RAX2: green, (both monoallelic and biallelic; Cone-rod dystrophy 11, MIM# 610381; Retinitis pigmentosa-95 (RP95), MIM#620102) PMID:15028672 PMID:25789692
- RCBTB1: green, (biallelic; Retinal dystrophy with or without extraocular anomalies, MIM# 617175) PMID:27486781 PMID:35057699
- TMEM237: green, (biallelic; Joubert syndrome 14, MIM# 614424)
- ATG7: green, (biallelic; Spinocerebellar ataxia, SCAR31, MIM#619422) PMID:34161705
- GORAB (golgin, RAB6 interacting): green, (biallelic; Geroderma osteodysplasticum, MIM#231070)
- ARHGEF10: amber, (monoallelic; Slowed nerve conduction velocity, MIM# 608236) PMID:14508709 PMID:21719701
- RIMS2: green, (biallelic; nystagmus; retinal dysfunction) PMID:32470375
- HSF4: green, (both monoallelic and biallelic; Cataract 5, multiple types, 116800) PMID:31815953 PMID:29243736
- KIF1C: green, (biallelic; Spastic ataxia 2, autosomal recessive, MIM# 611302) PMID:24482476 PMID:24319291
- UBAP1L: green, (biallelic; Retinal dystrophy, Zeitz-Han type, MIM# 621558) PMID:38420906
- GSC (goosecoid homeobox): green, (biallelic; Short stature, auditory canal atresia, mandibular hypoplasia, skeletal abnormalities, MIM# 602471) PMID:24290375
- SNAI2: amber, (both monoallelic and biallelic; Waardenburg syndrome, type 2D, MIM# 608890; Piebaldism, MIM# 172800) PMID:12444107 PMID:30936914
- SOCS1: green, (monoallelic; Autoinflammatory syndrome, familial, with or without immunodeficiency, MIM# 619375; Common variable immunodeficiency) PMID:32499645 PMID:10490099
- GDF2 (growth differentiation factor 2): green, (both monoallelic and biallelic (but biallelic mutations cause a more severe disease form); Telangiectasia, hereditary hemorrhagic, type 5 OMIM # 615506; pulmonary arteriovenous malformations) PMID:23972370 PMID:27081547
- LAMC1 (laminin subunit gamma 1): red, (unknown)
- SLC41A1: red, (biallelic; Nephronophthisis-like nephropathy 2, MIM# 619468) PMID:23661805
- BCLAF1: red, (unknown)
- RHOH: amber, (biallelic; {?Epidermodysplasia verruciformis, susceptibility to, 4}, MIM# 618307) PMID:22850876 PMID:27574848
- MAST4 (microtubule associated serine/threonine kinase family member 4): green, (monoallelic; neurodevelopmental disorder MONDO:0700092, MAST4-related) PMID:36910266 PMID:33057194
- RSRC1: green, (biallelic; Intellectual developmental disorder, autosomal recessive 70, MIM#	618402) PMID:28640246 PMID:29522154
- CYP2C8: red, (unknown; {Drug metabolism, altered, CYP2C8-related} 618018)
- CACNA1D: green, (both monoallelic and biallelic; Primary aldosteronism, seizures, and neurologic abnormalities, MIM# 615474; MONDO:0014200) PMID:23913001 PMID:32336187
- C1QC: green, (biallelic; C1q deficiency MIM#613652) PMID:21654842 PMID:8630118
- HIBADH: green, (biallelic; 3-hydroxyisobutyric aciduria MONDO:0009371, HIBADH-related) PMID:34176136
- CNTN1 (contactin 1): green, (biallelic; Compton-North congenital myopathy MONDO:0012929; fetal akinesia deformation sequence MONDO:0008824) PMID:19026398 PMID:10595523
- EXO1: green, (monoallelic; Primary ovarian failure, MONDO:0005387, EXO1-related) PMID:39595984 PMID:32772095
- CDK5RAP2: green, (biallelic; Microcephaly 3, primary, autosomal recessive, MIM# 604804; MONDO:0011488) PMID:15793586 PMID:22887808
- REST (RE1 silencing transcription factor): green, (monoallelic; Deafness, autosomal dominant 27, MIM# 612431; {Wilms tumor 6, susceptibility to}, MIM# 616806) PMID:29961578 PMID:34828371
- GLE1: green, (biallelic; Lethal congenital contracture syndrome 1, MIM# 253310) PMID:18204449 PMID:22357925
- RLBP1: green, (biallelic; Fundus albipunctatus MIM#136880; Bothnia retinal dystrophy MIM#607475) PMID:9326942 PMID:11453974
- MCF2L: red, (monoallelic; vascular malformation MONDO:0024291, MCF2L-related) PMID:36760094
- PRDM16: green, (monoallelic; Cardiomyopathy, dilated, 1LL MIM#615373; Left ventricular noncompaction 8 MIM#615373) PMID:23768516 PMID:29367541
- ESR2: amber, (both monoallelic and biallelic; 46,XY disorder of sex development; Ovarian dysgenesis 8, MIM# 618187) PMID:29261182 PMID:9861029
- ESRRG (estrogen related receptor gamma): green, (monoallelic; Movement disorder, MONDO:0005395, ESRRG-related) PMID:41265451
- ALDH1A3: green, (biallelic; Microphthalmia, isolated 8, MIM# 615113) PMID:23312594 PMID:23591992
- PRKAR1A: green, (monoallelic; Acrodysostosis 1, with or without hormone resistance, MIM# 101800; Carney complex, type 1, MIM# 160980) PMID:10973256 PMID:11115848
- UGT1A4 (UDP glucuronosyltransferase family 1 member A4): red, (unknown)
- ARPC3: amber, (monoallelic; Charcot-Marie-Tooth disease MONDO:0015626) PMID:36928819 PMID:26166300
- ETV6: green, (monoallelic; Thrombocytopaenia 5, MIM# 616216) PMID:25581430 PMID:25807284
- CHUK (component of inhibitor of nuclear factor kappa B kinase complex): green, (both monoallelic and biallelic; Combined immunodeficiency, MONDO:0015131, CHUK-related; Popliteal pterygium syndrome, Bartsocas-Papas type 2, MIM# 619339) PMID:25691407 PMID:20961246
- LIMS2: red, (biallelic; Muscular dystrophy, autosomal recessive, with cardiomyopathy and triangular tongue MIM#616827) PMID:25589244 PMID:16317048
- CDK4 (cyclin dependent kinase 4): green, (both monoallelic and biallelic; Microcephaly 31, primary, autosomal recessive, MIM# 621507; {Melanoma, cutaneous malignant, 3} MIM#609048) PMID:40210435 PMID:41856556
- ABCD3: amber, (biallelic; Bile acid synthesis defect, congenital, 5 (MIM#616278)) PMID:25168382
- KCTD19: green, (biallelic; Infertility disorder, MONDO:0005047, KCTD19-related) PMID:37192818 PMID:37485353
- MAPRE2: green, (both monoallelic and biallelic (but biallelic mutations cause a more severe disease form); Symmetric circumferential skin creases, congenital, 2, MIM# 616734) PMID:26637975
- MIPEP: green, (biallelic; Combined oxidative phosphorylation deficiency 31, MIM#	617228) PMID:27799064
- ADRB2: red, (monoallelic; Beta-2-adrenoreceptor agonist, reduced response to; {Asthma, nocturnal, susceptibility to} MIM#600807)
- CCDC146: green, (biallelic; spermatogenic failure MONDO:0004983) PMID:38441556 PMID:39245651
- SBF2: green, (biallelic; Charcot-Marie-Tooth disease, type 4B2 , MIM#604563) PMID:12554688 PMID:15477569
- PDZD8: green, (biallelic; Intellectual developmental disorder with autism and dysmorphic facies, MIM# 620021) PMID:35227461
- ATRIP: red, (biallelic; Seckel Syndrome, MONDO:0019342, ATRIP-related) PMID:23144622
- VWA3B: green, (biallelic; Spinocerebellar ataxia, autosomal recessive 22 MIM#616948) PMID:26157035 PMID:41673450
